Organism: Homo sapiens
Source: Orphanet rare diseases and associated genes

Associated genes (1):
- FHL1 (four and a half LIM domains 1): disease-causing germline mutation(s), PMID:18179888

Disease: X-linked myopathy with postural muscle atrophy
A rare progressive muscular dystrophy characterized by an adult-onset scapulo-axio-peroneal myopathy. Clinical presentation includes shoulder girdle atrophy, scapular winging, axial muscular atrophy of postural muscles combined with a generalized hypertrophy. Typically, neck rigidity, rigid spine, Achilles tendon shortening, and respiratory insufficiency later in disease course are present.
Identifier: ORPHA:178461
Parent terms: is a Progressive muscular dystrophy
